Organism: Mus musculus
Source: miEAA, GO Annotations indirect mature

microRNAs (1):
- mmu-miR-26a-5p

microRNA set: O-glycan processing, core 2 (GO:0016268)
